Monkeypox virus chemokine-binding protein
Homo sapiens, Enrichr library Virus-Host PPI P-HIPSTer 2020

Set type: human proteins that interact, or are predicted to interact, with a virus or viral protein
Resource: http://phipster.org/

Genes (46):
- YWHAH (tyrosine 3-monooxygenase/tryptophan 5-monooxygenase activation protein eta)
- STAT3 (signal transducer and activator of transcription 3)
- CCL19 (C-C motif chemokine ligand 19)
- YWHAB (tyrosine 3-monooxygenase/tryptophan 5-monooxygenase activation protein beta)
- EP300 (EP300 lysine acetyltransferase)
- CSNK2A1 (casein kinase 2 alpha 1)
- CCL8 (C-C motif chemokine ligand 8)
- CCL24 (C-C motif chemokine ligand 24)
- CXCL1 (C-X-C motif chemokine ligand 1)
- CCL14 (C-C motif chemokine ligand 14)
- CXCL13 (C-X-C motif chemokine ligand 13)
- CX3CL1 (C-X3-C motif chemokine ligand 1)
- ITGA4 (integrin subunit alpha 4)
- CXCL5 (C-X-C motif chemokine ligand 5)
- CCL18 (C-C motif chemokine ligand 18)
- CCL5 (C-C motif chemokine ligand 5)
- CCL3 (C-C motif chemokine ligand 3)
- TRIB3 (tribbles pseudokinase 3)
- YWHAE (tyrosine 3-monooxygenase/tryptophan 5-monooxygenase activation protein epsilon)
- CCL11 (C-C motif chemokine ligand 11)
- CCL4 (C-C motif chemokine ligand 4)
- CCL22 (C-C motif chemokine ligand 22)
- CCL26 (C-C motif chemokine ligand 26)
- YWHAQ (tyrosine 3-monooxygenase/tryptophan 5-monooxygenase activation protein theta)
- CCL23 (C-C motif chemokine ligand 23)
- STAT1 (signal transducer and activator of transcription 1)
- RB1 (RB transcriptional corepressor 1)
- FN1 (fibronectin 1)
- CCL13 (C-C motif chemokine ligand 13)
- YWHAG (tyrosine 3-monooxygenase/tryptophan 5-monooxygenase activation protein gamma)
- YWHAZ (tyrosine 3-monooxygenase/tryptophan 5-monooxygenase activation protein zeta)
- SQSTM1 (sequestosome 1)
- CCL17 (C-C motif chemokine ligand 17)
- CCL7 (C-C motif chemokine ligand 7)
- CCL4L1 (C-C motif chemokine ligand 4 like 1)
- CCL3L1 (C-C motif chemokine ligand 3 like 1)
- CCL2 (C-C motif chemokine ligand 2)
- GRB2 (growth factor receptor bound protein 2)
- CDK2 (cyclin dependent kinase 2)
- CCL16 (C-C motif chemokine ligand 16)
- BAG3 (BAG cochaperone 3)
- SFN (stratifin)
- ARRB2 (arrestin beta 2)
- SRC (SRC proto-oncogene, non-receptor tyrosine kinase)
- VCAM1 (vascular cell adhesion molecule 1)
- RBL1 (RB transcriptional corepressor like 1)
